# etfb

Organism: Homo sapiens
Source: Harmonizome dataset GeneRIF Biological Term Annotations
Set type: biological term
Association: gene-biological term associations from literature-supported statements describing functions of genes
Measurement: association by literature curation

electron-transfer-flavoprotein, beta polypeptide. This gene encodes electron-transfer-flavoprotein, beta polypeptide, which shuttles electrons between primary flavoprotein dehydrogenases involved in mitochondrial fatty acid and amino acid catabolism and the membrane-bound electron transfer flavoprotein ubiquinone oxidoreductase. The gene deficiencies have been implicated in type II glutaricaciduria. Alternatively spliced transcript variants have been found for this gene. [provided by RefSeq, Jul 2008] (NCBI Entrez Gene Database, 2109)

Genes (3):
- ACTA2 (actin alpha 2, smooth muscle)
- ETFB (electron transfer flavoprotein subunit beta)
- COL1A1 (collagen type I alpha 1 chain)
